# structural constituent of nuclear pore

Organism: Homo sapiens
Source: miEAA, miRPathDB GO Molecular function mature

microRNAs (1):
- hsa-miR-125b-5p
